# gemfibrozil BOSS

Organism: Homo sapiens
Source: Enrichr library DSigDB
Set type: genes related to a drug: targets, kinase assay hits, perturbation signatures and literature links
Resource: http://tanlab.ucdenver.edu/DSigDB/DSigDBv1.0/

Genes (22):
- RARG (retinoic acid receptor gamma)
- RXRA (retinoid X receptor alpha)
- CYP1A2 (cytochrome P450 family 1 subfamily A member 2)
- NFKBIL1 (NFKB inhibitor like 1)
- NR5A1 (nuclear receptor subfamily 5 group A member 1)
- RARB (retinoic acid receptor beta)
- INS (insulin)
- RARA (retinoic acid receptor alpha)
- JUN (Jun proto-oncogene, AP-1 transcription factor subunit)
- CYP2C9 (cytochrome P450 family 2 subfamily C member 9)
- CYP2C8 (cytochrome P450 family 2 subfamily C member 8)
- CYGB (cytoglobin)
- NR5A2 (nuclear receptor subfamily 5 group A member 2)
- NR2F1 (nuclear receptor subfamily 2 group F member 1)
- CBL (Cbl proto-oncogene)
- RORA (RAR related orphan receptor A)
- AHR (aryl hydrocarbon receptor)
- HLP (hyperkeratosis lenticularis perstans)
- HSD11B1 (hydroxysteroid 11-beta dehydrogenase 1)
- GYPE (glycophorin E (MNS blood group))
- NR1H2 (nuclear receptor subfamily 1 group H member 2)
- PPARA (peroxisome proliferator activated receptor alpha)
